# regulation of lipid biosynthetic process

Organism: Sus scrofa
Source: Gene Ontology annotations
Aspect: biological process
Evidence codes: IBA biological aspect of ancestor; IEA electronic annotation; ISS sequence or structural similarity

Any process that modulates the frequency, rate or extent of the chemical reactions and pathways resulting in the formation of lipids.

Genes annotated directly (4):
- ABCA3 (ATP binding cassette subfamily A member 3): involved in, IEA
- MID1IP1 (MID1 interacting protein 1): involved in, IBA
- PCK1 (phosphoenolpyruvate carboxykinase 1): involved in, ISS; IEA
- THRSP (thyroid hormone responsive): involved in, IBA; IEA

Further genes annotated to more specific terms (109):
- ABCA2 (ATP binding cassette subfamily A member 2)
- ABCD1 (ATP binding cassette subfamily D member 1)
- ABCD2 (ATP binding cassette subfamily D member 2)
- ABCG4 (ATP binding cassette subfamily G member 4)
- ABHD6 (abhydrolase domain containing 6, acylglycerol lipase)
- ACSL3 (acyl-CoA synthetase long chain family member 3)
- ANGPTL4 (angiopoietin like 4)
- APOA4 (apolipoprotein A4)
- APOA5 (apolipoprotein A5)
- APOC3 (apolipoprotein C3)
- APOE (apolipoprotein E)
- AQP8 (aquaporin 8)
- ASAH1 (N-acylsphingosine amidohydrolase 1)
- ASXL3 (ASXL transcriptional regulator 3)
- AVIL (advillin)
- BGLAP (bone gamma-carboxyglutamate protein)
- BMP2 (bone morphogenetic protein 2)
- BMP6 (bone morphogenetic protein 6)
- BRCA1 (BRCA1 DNA repair associated)
- C3 (complement C3)
- CD74 (CD74 molecule)
- CES1 (carboxylesterase 1)
- CGA (glycoprotein hormones, alpha polypeptide)
- CHLSN (cholesin)
- CLCN2 (chloride voltage-gated channel 2)
- CNEP1R1 (CTD nuclear envelope phosphatase 1 regulatory subunit 1)
- COP1 (COP1 E3 ubiquitin ligase)
- CREB1 (cAMP responsive element binding protein 1)
- CTDNEP1 (CTD nuclear envelope phosphatase 1)
- CYP7A1 (cytochrome P450 family 7 subfamily A member 1)
- DCAF5 (DDB1 and CUL4 associated factor 5)
- DGKH (diacylglycerol kinase eta)
- DGKQ (diacylglycerol kinase theta)
- EGR1 (early growth response 1)
- ELOVL5 (ELOVL fatty acid elongase 5)
- ENPP7 (ectonucleotide pyrophosphatase/phosphodiesterase 7)
- ERLIN2 (ER lipid raft associated 2)
- F1RTW1
- FANCD2OS (FANCD2 opposite strand)
- FGF1 (fibroblast growth factor 1)
- FGF19 (fibroblast growth factor 19)
- FGFR4 (fibroblast growth factor receptor 4)
- FSHB (follicle stimulating hormone subunit beta)
- GGCX (gamma-glutamyl carboxylase)
- GIP (gastric inhibitory polypeptide)
- GPER1 (G protein-coupled estrogen receptor 1)
- GPIHBP1 (glycosylphosphatidylinositol anchored high density lipoprotein binding protein 1)
- H6PD (hexose-6-phosphate dehydrogenase/glucose 1-dehydrogenase)
- HTR2A (5-hydroxytryptamine receptor 2A)
- HTR2B (5-hydroxytryptamine receptor 2B)
- HTR2C (5-hydroxytryptamine receptor 2C)
- IFNG (interferon gamma)
- INS (insulin)
- INSIG1 (insulin induced gene 1)
- KAT2B (lysine acetyltransferase 2B)
- KAT5 (lysine acetyltransferase 5)
- KIF12 (kinesin family member 12)
- KLHL25 (kelch like family member 25)
- LPCAT3 (lysophosphatidylcholine acyltransferase 3)
- LPGAT1 (lysophosphatidylglycerol acyltransferase 1)
- MARCHF6 (membrane associated ring-CH-type finger 6)
- MC2R (melanocortin 2 receptor)
- MLXIPL (MLX interacting protein like)
- MTOR (mechanistic target of rapamycin kinase)
- NFKB1 (nuclear factor kappa B subunit 1)
- NME1 (NME/NM23 nucleoside diphosphate kinase 1)
- NR0B1 (nuclear receptor subfamily 0 group B member 1)
- NR1D1 (nuclear receptor subfamily 1 group D member 1)
- NR1H3 (nuclear receptor subfamily 1 group H member 3)
- NR1H4 (nuclear receptor subfamily 1 group H member 4)
- ORMDL1 (ORMDL sphingolipid biosynthesis regulator 1)
- ORMDL2 (ORMDL sphingolipid biosynthesis regulator 2)
- ORMDL3 (ORMDL sphingolipid biosynthesis regulator 3)
- PAQR3 (progestin and adipoQ receptor family member 3)
- PDGFB (platelet derived growth factor subunit B)
- PDK4 (pyruvate dehydrogenase kinase 4)
- PITPNM1 (phosphatidylinositol transfer protein membrane associated 1)
- PITPNM2 (phosphatidylinositol transfer protein membrane associated 2)
- PLA2G3 (phospholipase A2 group III)
- PLA2G6 (phospholipase A2 group VI)
- PLAA (phospholipase A2 activating protein)
- PLCH2 (phospholipase C eta 2)
- PPARA (peroxisome proliferator activated receptor alpha)
- PPARG (peroxisome proliferator activated receptor gamma)
- PRL (prolactin)
- PRMT3 (protein arginine methyltransferase 3)
- PROX1 (prospero homeobox 1)
- PTGS2 (prostaglandin-endoperoxide synthase 2)
- SAMD8 (sterile alpha motif domain containing 8)
- SCAP (SREBF chaperone)
- SCARB1 (scavenger receptor class B member 1)
- SIK1 (salt inducible kinase 1)
- SIRT2 (sirtuin 2)
- SIRT3 (sirtuin 3)
- SIRT4 (sirtuin 4)
- SLC27A1 (solute carrier family 27 member 1)
- SLC45A3 (solute carrier family 45 member 3)
- SNAI1 (snail family transcriptional repressor 1)
- SNAI2 (snail family transcriptional repressor 2)
- SPHK1 (sphingosine kinase 1)
- SPHK2 (sphingosine kinase 2)
- SREBF1 (sterol regulatory element binding transcription factor 1)
- SREBF2 (sterol regulatory element binding transcription factor 2)
- STAR (steroidogenic acute regulatory protein)
- STARD4 (StAR related lipid transfer domain containing 4)
- TMX1 (thioredoxin related transmembrane protein 1)
- TNF (tumor necrosis factor)
- UBR4 (ubiquitin protein ligase E3 component n-recognin 4)
- WDTC1 (WD and tetratricopeptide repeats 1)

Identifier: GO:0046890
Synonyms: regulation of lipid anabolism; regulation of lipid biosynthesis; regulation of lipid formation; regulation of lipid synthesis; regulation of lipogenesis
Parent terms: is a regulation of biosynthetic process; is a regulation of lipid metabolic process
Regulates: regulates lipid biosynthetic process
Child terms with annotated genes: regulation of triglyceride biosynthetic process (11); regulation of fatty acid biosynthetic process (31); positive regulation of lipid biosynthetic process (58); regulation of steroid biosynthetic process (43); negative regulation of lipid biosynthetic process (33); regulation of phospholipid biosynthetic process (11); regulation of sphingolipid biosynthetic process (10); regulation of retinoic acid biosynthetic process (1); regulation of diacylglycerol biosynthetic process (1)
